GO Molecular Function Annotations 2023
Organism: Homo sapiens
Source: Harmonizome
curated annotations of genes with molecular functions

glutamate decarboxylase activity: GAD1, GAD2
  Catalysis of the reaction: L-glutamate = 4-aminobutanoate + CO2. (Gene Ontology, GO_0004351)
CCR4 chemokine receptor binding: CCL5
  Interacting selectively and non-covalently with a CCR4 chemokine receptor. (Gene Ontology, GO_0031729)
sialic acid:proton symporter activity: SLC17A5
melatonin receptor activity: MTNR1A, RORB
  Combining with melatonin, N-acetyl-5-methoxytryptamine, to initiate a change in cell activity. Melatonin is a neuroendocrine substance that stimulates the aggregation of melanosomes in melanophores, thus lightening the skin. (Gene Ontology, GO_0008502)
phosphatidylinositol N-acetylglucosaminyltransferase activity: PIGA, PIGP, PIGY
  Catalysis of the reaction: UDP-N-acetyl-D-glucosamine + phosphatidylinositol = UDP + N-acetyl-D-glucosaminylphosphatidylinositol. (Gene Ontology, GO_0017176)
interleukin-7 receptor activity: IL2RG, IL7R
  Combining with interleukin-7 and transmitting the signal from one side of the membrane to the other to initiate a change in cell activity. (Gene Ontology, GO_0004917)
CCR2 chemokine receptor binding: CCL2, CCR2, DEFB106A, MSMP
  Interacting selectively and non-covalently with a CCR2 chemokine receptor. (Gene Ontology, GO_0031727)
NAD+ nucleosidase activity: BST1, CD38, SARM1
  Catalysis of the reaction: NAD+ + H2O = nicotinamide + ADP-ribose. (Gene Ontology, GO_0003953)
bradykinin receptor activity: BDKRB1, BDKRB2
  Combining with bradykinin to initiate a change in cell activity. (Gene Ontology, GO_0004947)
phenylethanolamine N-methyltransferase activity: PNMT
  Catalysis of the reaction: S-adenosyl-L-methionine + phenylethanolamine = S-adenosyl-L-homocysteine + N-methylphenylethanolamine. (Gene Ontology, GO_0004603)
troponin C binding: TNNI3, TNNT2, TNNT3
  Interacting selectively and non-covalently with troponin C, the calcium-binding subunit of the troponin complex. (Gene Ontology, GO_0030172)
ADP-specific glucokinase activity: ADPGK
  Catalysis of the reaction: ADP + D-glucose = AMP + D-glucose 6-phosphate. (Gene Ontology, GO_0043843)
nitroglycerin reductase activity: ALDH2
alanine-glyoxylate transaminase activity: AGXT, AGXT2, MGAT4A
  Catalysis of the reaction: L-alanine + glyoxylate = pyruvate + glycine. (Gene Ontology, GO_0008453)
CTP synthase activity: CTPS1, CTPS2
  Catalysis of the reaction: ATP + UTP + NH3 = ADP + phosphate + CTP. (Gene Ontology, GO_0003883)
polyribonucleotide nucleotidyltransferase activity: PNPT1
  Catalysis of the reaction: ATP + RNA(n) = diphosphate + RNA(n+1). (Gene Ontology, GO_0004654)
tRNA (guanine-N7-)-methyltransferase activity: METTL1
  Catalysis of the reaction: S-adenosyl-L-methionine + tRNA = S-adenosyl-L-homocysteine + tRNA containing N7-methylguanine. (Gene Ontology, GO_0008176)
NEDD8 conjugating enzyme activity: UBE2F
nicotinic acid receptor activity: HCAR2, HCAR3
  Combining with nicotinic acid to initiate a change in cell activity. (Gene Ontology, GO_0070553)
mevalonate kinase activity: MVK
  Catalysis of the reaction: (R)-mevalonate + ATP = (R)-5-phosphomevalonate + ADP + 2 H(+). (Gene Ontology, GO_0004496)
dopachrome isomerase activity: AMH, DCT, DDT
  Catalysis of the reaction: L-dopachrome = 5,6-dihydroxyindole-2-carboxylate. (Gene Ontology, GO_0004167)
cGMP-inhibited cyclic-nucleotide phosphodiesterase activity: PDE3A, PDE3B
  Catalysis of the reaction: nucleoside 3',5'-cyclic phosphate + H2O = nucleoside 5'-phosphate; catalytic activity is decreased in the presence of cGMP. (Gene Ontology, GO_0004119)
calcitonin receptor activity: CALCR
  Combining with calcitonin and transmitting the signal across the membrane by activating an associated G-protein; promotes the exchange of GDP for GTP on the alpha subunit of a heterotrimeric G-protein complex. (Gene Ontology, GO_0004948)
alpha-1,6-mannosyltransferase activity: ALG12
  Catalysis of the transfer of a mannose residue to an oligosaccharide, forming an alpha-(1->6) linkage. (Gene Ontology, GO_0000009)
D-tyrosyl-tRNA(Tyr) deacylase activity: DTD1, DTD2
  Catalysis of the reaction: D-tyrosyl-tRNA(Tyr) = D-tyrosine + tRNA(Tyr). Hydrolysis of the removal of D-tyrosine from tyrosine residues in charged tRNA. (Gene Ontology, GO_0051500)
axon guidance receptor activity: EPHA7, HMCN2, L1CAM, MYOT, PTK7, ROBO2
  Combining with an extracellular messenger and transmitting the signal from one side of the membrane to the other to results in a change in cellular activity involved in axon guidance. (Gene Ontology, GO_0008046)
C-X3-C chemokine binding: CX3CR1, ITGA4, ITGAV, ITGB1, ITGB3
oxaloacetate decarboxylase activity: FAHD1, ME1
  Catalysis of the reaction: oxaloacetate = pyruvate + CO2. (Gene Ontology, GO_0008948)
tRNA (guanine-N1-)-methyltransferase activity: TRMT10A, TRMT10B, TRMT10C, TRMT5
  Catalysis of the reaction: S-adenosyl-L-methionine + tRNA = S-adenosyl-L-homocysteine + tRNA containing N1-methylguanine. (Gene Ontology, GO_0009019)
4-hydroxyphenylpyruvate dioxygenase activity: HPD
  Catalysis of the reaction: 4-hydroxyphenylpyruvate + O2 = homogentisate + CO2. (Gene Ontology, GO_0003868)
